# hsa-miR-558

Organism: Homo sapiens
Source: Harmonizome dataset TargetScan Predicted Conserved microRNA Targets
Set type: microRNA
Association: target gene-microRNA associations predicted using conserved miRNA seed sequences
Measurement: association by computational motif search

microRNA 558. microRNAs (miRNAs) are short (20-24 nt) non-coding RNAs that are involved in post-transcriptional regulation of gene expression in multicellular organisms by affecting both the stability and translation of mRNAs. miRNAs are transcribed by RNA polymerase II as part of capped and polyadenylated primary transcripts (pri-miRNAs) that can be either protein-coding or non-coding. The primary transcript is cleaved by the Drosha ribonuclease III enzyme to produce an approximately 70-nt stem-loop precursor miRNA (pre-miRNA), which is further cleaved by the cytoplasmic Dicer ribonuclease to generate the mature miRNA and antisense miRNA star (miRNA*) products. The mature miRNA is incorporated into a RNA-induced silencing complex (RISC), which recognizes target mRNAs through imperfect base pairing with the miRNA and most commonly results in translational inhibition or destabilization of the target mRNA. The RefSeq represents the predicted microRNA stem-loop. [provided by RefSeq, Sep 2009] (NCBI Entrez Gene Database, 693143)

Genes (275):
TMEM130, SMIM18, SLC25A28, HMGB2, PKP1, RBSN, SLC24A1, DIS3L2, RABEP2, HECTD1, IL13RA1, ULK1, PHF23, KLHDC8B, EPB41L4B, SENP7, MYT1, CGREF1, TBC1D14, BAIAP2, CDK17, KNCN, RANBP6, LRRC1, NPR2,
KALRN, ATP11C, CNOT6L, SLC8A1, CCDC25, ZCCHC17, POLR3A, NUMA1, COPS2, WIPF3, KNOP1, JAG1, CLSTN3, DPF2, HOXA4, RNF8, RETREG2, CRHR2, FAM117A, CEP63, SRGAP3, MXI1, EFHC1, PPP1CA, OLFM4,
BTF3, PDE12, ELF5, NAA30, TOMM20, WBP4, C2CD2L, WASF3, RIMBP2, PBX2, SLC35A5, DIPK2B, MEIS1, DHRS12, ETF1, VPS35L, THSD4, MAF1, AOC3, GNG12, CDC50B, SGMS2, OPHN1, WDR82, DRD2,
BTBD9, HOXC8, ANKRD34C, STK39, DCAF4, FBXO41, FGFR1OP2, SLAMF8, XTBD1, KCNA7, YIPF6, CENPV, HERPUD2, MMACHC, USP47, TRIM67, DPYSL2, CSNK1G1, DPYSL5, TMEM50B, TMUB2, HSPG2, ZFAND5, ATXN7L3, PIGN,
NECAP1, DCAF8, SNAP91, RAP1A, STK4, PFDN6, CDKN1A, PDE7A, PPIE, LIF, NEK9, SAP30BP, APPL2, ZNF106, LRRC73, TMEM132E, ENAH, GARRE1, DLG3, NHP2, NHSL3, PLEKHA6, TMEM229B, NALF2, HECA,
ANKRD28, KCNIP3, DPYSL3, SHROOM4, CUL3, FNBP4, MTCP1, C1orf122, ZC3H12C, RNF170, EDC3, ITPK1, ATP4A, PCDH19, PITPNA, SPTBN1, C3orf70, RAP2C, ODF1, BSN, UBE2QL1, DESI2, PTPN11, KDM6B, ALG9,
NPAS3, PLEK, TMBIM6, RMND5A, LARP1B, REPS1, LHFPL3, AGAP2, PPP2R2A, SYNC, RDH10, BCL2L14, BOLL, SRRM4, GRID1, INPP5B, RNF169, FMOD, RNF215, THRAP3, SLC39A13, CACNG2, ARFIP2, TRAF7, COPS7B,
BCL6B, NRGN, FBXL7, TLK2, HIPK2, KCTD10, NUDT10, GATC, BCL7B, SLC30A8, USP37, G3BP2, TAGLN, ULK2, KAT6A, NOL6, ENO1, COMMD9, SV2A, MMP24, DIAPH1, LPP, LENG8, IGSF9B, GGT7,
MED19, ZNHIT6, PRP4K, PAPPA, KHNYN, PDZD4, MTMR3, ABCD1, KSR2, NAP1L5, GFRA1, VWA3A, SMG5, NEO1, SLC38A12, XKR6, INO80D, PIP4K2B, CIT, GALNT15, ZNRF1, FBXO21, VAT1, MXRA7, HIF3A,
EPOP, PIK3CD, ELAPOR1, MICOS13, EPHA10, CLIP3, SEMA4F, ZNF740, LIN28A, TRIM25, KSR1, CDH5, NCKAP5L, RAB3IP, ZBTB47, ITGA5, GRIN2D, LUZP1, EBF4, RNASE13, NAV1, RNF213, SMARCC2, HNRNPUL2, PPM1H,
LINC02898, MAP3K3, DGKE, MXD4, NCBP3, ELFN2, TLE3, NFIB, PPARA, JDP2, PTGS2, VAMP4, AGO1, CC2D1B, KCTD15, UTP25, EAF1, CNTN2, SUSD6, ANKRD52, ONECUT2, ENTPD1, VASH1, CNP, CBFA2T2

Link: http://www.targetscan.org/cgi-bin/targetscan/vert_70/targetscan.cgi?mirg=hsa-miR-558
